Noonan syndrome KRAS
Homo sapiens, Enrichr library Rare Diseases AutoRIF Gene Lists

Set type: genes associated with a disease
Resource: https://amp.pharm.mssm.edu/geneshot/

Genes (55):
MAK SACS CD4 RALGDS ABCC8 DNMT1 RAF1 FAS HRAS PTPN1 GRB2 ACR INHA IGF2 JAK2 STAT5B MAP2K1 TES ELK1 KCNJ11 CPTP SOS1 PTPN11 ARAF MAP2K2
BCL2L11 MAPK3 NF1 INS PTPN2 CIC TNF DNMT3B A2ML1 NKX2-1 FGFR3 PUF60 FGFR2 SHOC2 HP RAC1 RIT1 BOLL SPRED1 BRAF ADM KRAS CR2 CBL IGFBP3
RIOX2 IGF1 SPRY1 FGFR1 NRAS
